GO term: pyramidal neuron development
Species: Gallus gallus
Database: Gene Ontology annotations
Description: The progression of a pyramidal neuron from its initial formation to its mature state.
Identifier: GO:0021860
Parent terms: is a forebrain neuron development; part of pyramidal neuron differentiation
Child terms with annotated genes: pyramidal neuron migration to cerebral cortex (1)
Aspect: biological process
Evidence codes: IEA electronic annotation

Genes annotated directly (1):
- UQCRQ (ubiquinol-cytochrome c reductase complex III subunit VII): involved in, IEA

Further genes annotated to more specific terms (1):
- ZMIZ1 (zinc finger MIZ-type containing 1)
